# negative regulation of hypoxia-inducible factor-1alpha signaling pathway

Organism: Canis lupus familiaris
Source: Gene Ontology annotations
Aspect: biological process
Evidence codes: IEA electronic annotation

Any process that stops, prevents or reduces the frequency, rate or extent of hypoxia-inducible factor-1alpha signaling pathway.

Genes annotated directly (1):
- EGLN1 (egl-9 family hypoxia inducible factor 1): involved in, IEA

Identifier: GO:1902072
Synonyms: down regulation of HIF1alpha pathway; down regulation of hypoxia-inducible factor-1alpha signaling pathway; down regulation of hypoxia-inducible factor-1alpha signalling pathway; down-regulation of HIF1alpha pathway; down-regulation of hypoxia-inducible factor-1alpha signaling pathway; down-regulation of hypoxia-inducible factor-1alpha signalling pathway
Parent terms: is a negative regulation of cellular response to hypoxia; is a regulation of hypoxia-inducible factor-1alpha signaling pathway; is a negative regulation of intracellular signal transduction
Regulates: negatively regulates hypoxia-inducible factor-1alpha signaling pathway
